GO term: mitotic actomyosin contractile ring, proximal layer
Species: Schizosaccharomyces pombe
Database: Gene Ontology annotations
Description: The region of the mitotic actomyosin ring adjacent to the plasma membrane where membrane bound scaffolds are located.
Identifier: GO:0120104
Synonyms: actomyosin contractile ring, proximal layer
Parent terms: is a cellular anatomical structure; part of mitotic actomyosin contractile ring
Aspect: cellular component
Evidence codes: EXP inferred from experiment; IBA biological aspect of ancestor; IDA direct assay; IEA electronic annotation

Genes annotated directly (15):
- cdc12 (cytokinetic formin Cdc12): is active in, IDA PMID:28914606
- myo2 (myosin II heavy chain myo2): is active in, IDA PMID:28914606 | located in, IEA
- cdc15 (F-BAR domain protein Cdc15): is active in, IDA PMID:28914606; IBA | located in, IEA
- myo51 (myosin type V): is active in, IDA PMID:28914606; IDA PMID:39330407
- rga7 (Rho-type GTPase-activating protein Rga7): is active in, IDA PMID:28914606
- act1 (actin): is active in, IDA PMID:28914606
- spn3 (mitotic septin Spn3): is active in, IDA PMID:28914606 | located in, IEA
- spn4 (septin Spn4): is active in, IDA PMID:28914606
- rng2 (IQ motif containing GTPase activating protein): is active in, IDA PMID:28914606
- spn1 (septin Spn1): is active in, IDA PMID:28914606 | located in, IEA
- mid1 (anillin-related medial ring protein Mid1): is active in, IDA PMID:28914606
- imp2 (F-BAR domain protein Imp2): is active in, IDA PMID:28914606; IBA | located in, IEA
- spn2 (septin spn2): is active in, IDA PMID:28914606
- myp2 (Myo3-like myosin II heavy chain myp2): is active in, IDA PMID:28914606 | located in, IEA
- mto1 (gamma tubulin complex linker Mto1): is active in, EXP PMID:36980258
